GO term: peripheral nervous system myelin formation
Species: Homo sapiens
Database: Gene Ontology annotations
Description: The process in which the wraps of cell membrane that constitute myelin are laid down around an axon by Schwann cells in the peripheral nervous system.
Identifier: GO:0032290
Synonyms: myelin formation in peripheral nervous system; peripheral nervous system myelin sheath formation
Parent terms: is a myelin assembly; part of myelination in peripheral nervous system
Aspect: biological process
Evidence codes: IBA biological aspect of ancestor; ISS sequence or structural similarity

Genes annotated directly (2):
- DICER1 (dicer 1, ribonuclease III): involved in, ISS
- NCMAP (non-compact myelin associated protein): involved in, ISS; IBA
